Organism: Saccharomyces cerevisiae
Source: YeastEnrichr library PPI Hubs BioGRID 2018
Set type: interaction partners of the named gene

Genes (62):
ADA2, BFR1, CDC28, CSE4, DHH1, ECM29, EST1, GAL4, GCN5, GIS2, HSM3, HSP104, KSP1, MLP2, NAB2, NAS2, NAS6, PAT1, PRE1, PSMD5, PUF3, PUS9, RAD23, RFA1, RLP7,
RPN1, RPN10, RPN11, RPN12, RPN13, RPN14, RPN2, RPN3, RPN4, RPN5, RPN6, RPN7, RPN8, RPN9, RPT1, RPT3, RPT4, RPT5, RPT6, RVB1, RVB2, SBP1, SEC18, SEM1, SGF29,
SKP2, SPT10, SPT21, SPT7, SPT8, SSB2, SUS1, TAF5, TAF6, TOM1, UBP6, VAM6

Gene set: RPT2
